Relations of Homo sapiens NDUFA11 in curated interaction databases, through Pathway Commons

NDUFA11 interacts with AFG3L2 (IntAct/BioGRID) [PMID 24344204]; C15orf48 (BioGRID) [PMID 27499296]; CCNF (BioGRID) [PMID 36114006]; CLEC16A (BioGRID) [PMID 36538041]; COX5B (IntAct/BioGRID) [PMID 24344204]; DUSP12 (BioGRID) [PMID 27432908]; DUSP21 (BioGRID) [PMID 27432908]; EGLN3 (BioGRID) [PMID 26972000]; EYA1 (BioGRID) [PMID 28675297]; FOXC1 (IntAct/BioGRID) [PMID 25609649]; GAA (BioGRID) [PMID 33961781]; GHITM (IntAct/BioGRID) [PMID 24344204]; HSCB (IntAct/BioGRID) [PMID 28380382]; MEOX2 (BioGRID) [PMID 32296183]; MRPL44 (IntAct/BioGRID) [PMID 24344204]; MT-ND1 (IntAct) [PMID 19688755]; MT-ND2 (IntAct/BioGRID) [PMID 24344204]; MT-ND4 (IntAct/BioGRID) [PMID 19688755, 24344204]; MT-ND5 (IntAct/BioGRID) [PMID 24344204]; NDUFA10 (IntAct/BioGRID) [PMID 19688755, 24344204]; NDUFA12 (IntAct/BioGRID) [PMID 19688755, 24344204]; NDUFA13 (IntAct) [PMID 19688755]; NDUFA2 (IntAct/BioGRID) [PMID 19688755, 24344204]; NDUFA4 (IntAct) [PMID 19688755]; NDUFA5 (IntAct/BioGRID) [PMID 19688755, 24344204].
NDUFA11 interacts with NDUFA6 (IntAct/BioGRID) [PMID 12611891, 19688755, 24344204]; NDUFA7 (IntAct) [PMID 19688755]; NDUFA8 (IntAct/BioGRID) [PMID 19688755, 24344204]; NDUFA9 (IntAct/BioGRID) [PMID 19688755, 24344204]; NDUFAB1 (IntAct/BioGRID) [PMID 24344204]; NDUFB10 (IntAct) [PMID 19688755]; NDUFB11 (IntAct/BioGRID) [PMID 19688755, 24344204, 33961781]; NDUFB3 (IntAct/BioGRID) [PMID 19688755, 24344204]; NDUFB4 (IntAct/BioGRID) [PMID 24344204]; NDUFB5 (IntAct/BioGRID) [PMID 19688755, 24344204]; NDUFB6 (IntAct/BioGRID) [PMID 24344204]; NDUFB7 (IntAct) [PMID 19688755]; NDUFB8 (IntAct/BioGRID) [PMID 19688755, 24344204]; NDUFB9 (IntAct) [PMID 19688755]; NDUFC2 (IntAct) [PMID 19688755]; NDUFS1 (IntAct/BioGRID) [PMID 19688755, 24344204]; NDUFS2 (IntAct/BioGRID) [PMID 19688755, 24344204]; NDUFS3 (IntAct/BioGRID) [PMID 19688755, 24344204, 27499296]; NDUFS4 (IntAct/BioGRID) [PMID 19688755, 24344204]; NDUFS5 (IntAct/BioGRID) [PMID 19688755, 24344204]; NDUFS6 (IntAct/BioGRID) [PMID 19688755, 24344204]; NDUFS7 (IntAct/BioGRID) [PMID 19688755, 24344204]; NDUFS8 (IntAct/BioGRID) [PMID 19688755, 24344204]; NDUFV1 (IntAct/BioGRID) [PMID 19688755, 24344204]; NDUFV2 (IntAct/BioGRID) [PMID 19688755, 24344204].
NDUFA11 interacts with NDUFV3 (IntAct/BioGRID) [PMID 19688755, 24344204]; NIT1 (IntAct/BioGRID) [PMID 24344204]; PCK1 (IntAct/BioGRID) [PMID 24344204]; SLC25A12 (BioGRID) [PMID 32877691]; TMEM14C (BioGRID) [PMID 31536960]; TP53 (BioGRID) [PMID 32807901]; UFL1 (BioGRID) [PMID 32807901]; UQCR10 (IntAct/BioGRID) [PMID 24344204]; UQCRB (IntAct/BioGRID) [PMID 24344204]; UQCRFS1 (IntAct/BioGRID) [PMID 24344204]; YME1L1 (IntAct/BioGRID) [PMID 24344204].
NDUFA11 is affected by FAD (IntAct) [PMID 14681455, 16756485, 16828051, 24344204, 30030361]; FMN(3-) (IntAct) [PMID 14681455, 16756485, 16828051, 24344204, 30030361]; Fe2S2 iron-sulfur cluster (IntAct) [PMID 14681455, 16756485, 16828051, 24344204, 30030361]; Fe4S4 iron-sulfur cluster (IntAct) [PMID 14681455, 16756485, 16828051, 24344204, 30030361]; iron-sulfur cluster (IntAct) [PMID 14681455, 16756485, 16828051, 24344204, 30030361].
NDUFA11 is in a complex with MT-ND1 (IntAct/CORUM) [PMID 12611891, 14681455, 16756485, 16828051, 24344204, 30030361]; MT-ND2 (IntAct/CORUM) [PMID 12611891, 14681455, 16756485, 16828051, 24344204, 30030361]; MT-ND3 (IntAct/CORUM) [PMID 12611891, 14681455, 16756485, 16828051, 24344204, 30030361]; MT-ND4 (IntAct) [PMID 14681455, 16756485, 16828051, 24344204, 30030361]; MT-ND4L (IntAct/CORUM) [PMID 12611891, 14681455, 16756485, 16828051, 24344204, 30030361]; MT-ND5 (IntAct/CORUM) [PMID 12611891, 14681455, 16756485, 16828051, 24344204, 30030361]; MT-ND6 (IntAct/CORUM) [PMID 12611891, 14681455, 16756485, 16828051, 24344204, 30030361]; NDUFA1 (IntAct/CORUM) [PMID 12611891, 14681455, 16756485, 16828051, 24344204, 30030361]; NDUFA10 (IntAct/CORUM) [PMID 12611891, 14681455, 16756485, 16828051, 24344204, 30030361]; NDUFA12 (IntAct/CORUM) [PMID 12611891, 14681455, 15317750, 16756485, 16828051, 24344204 and 1 more]; NDUFA13 (IntAct/CORUM) [PMID 12611891, 14681455, 15317750, 16756485, 16828051, 24344204 and 1 more]; NDUFA2 (IntAct/CORUM) [PMID 12611891, 14681455, 15317750, 16756485, 16828051, 24344204 and 1 more]; NDUFA3 (IntAct/CORUM) [PMID 12611891, 14681455, 16756485, 16828051, 24344204, 30030361]; NDUFA4 (CORUM) [PMID 12611891]; NDUFA5 (IntAct/CORUM) [PMID 12611891, 14681455, 15317750, 16756485, 16828051, 24344204 and 1 more]; NDUFA6 (IntAct/CORUM) [PMID 12611891, 14681455, 16756485, 16828051, 24344204, 30030361]; NDUFA7 (IntAct/CORUM) [PMID 12611891, 14681455, 15317750, 16756485, 16828051, 24344204 and 1 more]; NDUFA8 (IntAct/CORUM) [PMID 12611891, 14681455, 16756485, 16828051, 24344204, 30030361]; NDUFA9 (IntAct/CORUM) [PMID 12611891, 14681455, 16756485, 16828051, 24344204, 30030361]; NDUFAB1 (IntAct/CORUM) [PMID 12611891, 14681455, 16756485, 16828051, 24344204, 30030361]; NDUFB1 (IntAct/CORUM) [PMID 12611891, 14681455, 16756485, 16828051, 24344204, 30030361]; NDUFB10 (IntAct/CORUM) [PMID 12611891, 14681455, 16756485, 16828051, 24344204, 30030361]; NDUFB11 (IntAct/CORUM) [PMID 12611891, 14681455, 16756485, 16828051, 24344204, 30030361]; NDUFB2 (IntAct/CORUM) [PMID 12611891, 14681455, 16756485, 16828051, 24344204, 30030361]; NDUFB3 (IntAct/CORUM) [PMID 12611891, 14681455, 16756485, 16828051, 24344204, 30030361].
NDUFA11 is in a complex with NDUFB4 (IntAct/CORUM) [PMID 12611891, 14681455, 16756485, 16828051, 24344204, 30030361]; NDUFB5 (IntAct/CORUM) [PMID 12611891, 14681455, 16756485, 16828051, 24344204, 30030361]; NDUFB6 (IntAct/CORUM) [PMID 12611891, 14681455, 16756485, 16828051, 24344204, 30030361]; NDUFB7 (IntAct/CORUM) [PMID 12611891, 14681455, 16756485, 16828051, 24344204, 30030361]; NDUFB8 (IntAct/CORUM) [PMID 12611891, 14681455, 16756485, 16828051, 24344204, 30030361]; NDUFB9 (IntAct/CORUM) [PMID 12611891, 14681455, 16756485, 16828051, 24344204, 30030361]; NDUFC1 (IntAct/CORUM) [PMID 12611891, 14681455, 16756485, 16828051, 24344204, 30030361]; NDUFC2 (IntAct/CORUM) [PMID 12611891, 14681455, 16756485, 16828051, 24344204, 30030361]; NDUFS1 (IntAct/CORUM) [PMID 12611891, 14681455, 15317750, 16756485, 16828051, 24344204 and 1 more]; NDUFS2 (IntAct/CORUM) [PMID 12611891, 14681455, 15317750, 16756485, 16828051, 24344204 and 1 more]; NDUFS3 (IntAct/CORUM) [PMID 12611891, 14681455, 15317750, 16756485, 16828051, 24344204 and 1 more]; NDUFS4 (IntAct/CORUM) [PMID 12611891, 14681455, 15317750, 16756485, 16828051, 24344204 and 1 more]; NDUFS5 (IntAct/CORUM) [PMID 12611891, 14681455, 16756485, 16828051, 24344204, 30030361]; NDUFS6 (IntAct/CORUM) [PMID 12611891, 14681455, 15317750, 16756485, 16828051, 24344204 and 1 more]; NDUFS7 (IntAct/CORUM) [PMID 12611891, 14681455, 15317750, 16756485, 16828051, 24344204 and 1 more]; NDUFS8 (IntAct/CORUM) [PMID 12611891, 14681455, 15317750, 16756485, 16828051, 24344204 and 1 more]; NDUFV1 (IntAct/CORUM) [PMID 12611891, 14681455, 15317750, 16756485, 16828051, 24344204 and 1 more]; NDUFV2 (IntAct/CORUM) [PMID 12611891, 14681455, 15317750, 16756485, 16828051, 24344204 and 1 more]; NDUFV3 (IntAct/CORUM) [PMID 12611891, 14681455, 15317750, 16756485, 16828051, 24344204 and 1 more].